Compound: WAY-335492
Species: Homo sapiens
Database: Probes & Drugs

Targets (6):
- ALDH1A1 (aldehyde dehydrogenase 1 family member A1): biochemical pActivity 4.7
- HSF1 (heat shock transcription factor 1): cellular pActivity 4.11
- NPC1 (NPC intracellular cholesterol transporter 1): biochemical pActivity 5.45
- RAB9A (RAB9A, member RAS oncogene family): biochemical pActivity 5.55
- RORC (RAR related orphan receptor C): biochemical pActivity 4.95
- TSHR (thyroid stimulating hormone receptor): biochemical pActivity 4.4
